Organism: Homo sapiens
Source: Harmonizome dataset Rummagene Transcription Factor Associations 2026
Set type: transcription factor
Association: gene-transcription factor associations from automated text-mining of biomedical literature
Measurement: association by text-mining

Genes (525):
AAK1, ABCA2, ABLIM1, ACSS2, ACTN1, ADAM15, ADAM22, ADAMTS4, ADAP1, ADARB1, ADD1, ADD3, AFF3, AK5, AKR1A1, AKT3, AMIGO1, ANAPC4, ANK3, ANKRD11, ANKRD29, ANKS1A, ANKS1B, ANO3, ANO4,
ANXA4, APBA1, APOE, ARF1, ARF3, ARHGEF25, ARID5B, ARIH2, ARL14EP, ARPC5L, ARPP19, ARRDC1, ASTN2, ASXL1, ATN1, ATP10B, AUTS2, AVIL, AZIN1, B3GAT1, B4GALNT4, BAK1, BPTF, BSCL2, BSN,
BTBD1, BTN3A3, C2CD2L, CACNA1C, CACNA1D, CACNA1H, CACNA2D2, CADM1, CADPS2, CAMK1D, CAMK2B, CAMK2G, CAMTA1, CAPZA2, CCDC47, CCDC61, CCDC92, CCPG1, CCSER2, CD14, CDH13, CDH18, CDH23, CDH7, CDIPT,
CDK2AP1, CELF2, CEP170, CFDP1, CFL1, CHLSN, CHMP1A, CKB, CLSTN2, CMIP, CNTFR, CNTNAP2, COL11A1, COL7A1, COPG1, COPRS, COPS5, COQ4, CORO2B, CORO7, CPLX1, CPNE4, CPNE6, CRIM1, CSDE1,
CSMD1, CSPP1, CTDP1, CTNNA1, CTNNA2, CTNNA3, CTNND1, CXXC5, CYP27A1, CYP51A1, CYP7B1, DAG1, DBI, DBNDD1, DCAF7, DCLK1, DENND3, DENND4B, DENND6A, DIRAS1, DIS3L, DISC1, DISP2, DLG2, DNAJA3,
DNAJB11, DNAJC6, DNM1, DNM2, DOCK7, DOK6, DPF2, DPF3, DPP10, DPP6, DPYSL5, DRC4, DST, DTX3, DYNC1I1, EDIL3, EFNA5, EFNB2, EMB, EMCN, EMILIN1, ENO2, ENTPD2, EPB41L4A, ERBB3,
ERC2, ERG, ERLIN2, EXD3, FAM168A, FAT3, FBXL16, FDFT1, FGFR1, FIBP, FILIP1, FLNB, FOXP1, FTO, FYN, GABBR1, GAK, GALNT16, GATAD2A, GFRA1, GGT7, GMPPA, GNAO1, GNAQ, GNB2,
GON4L, GPD2, GPM6A, GPR27, GRK4, HABP4, HCN1, HDGF, HIP1, HMCES, HNRNPUL2, HOXB3, HPS5, HSD17B12, HSPA5, HYAL2, IDUA, IER2, IFT57, IK, INA, INPP5B, IP6K1, IP6K2, IRF2BP2,
ISCU, JAKMIP3, KAT8, KCNAB1, KCNH5, KCNH7, KCNIP2, KCNK3, KCNN2, KCNT1, KHDRBS3, KHK, KIF5A, KLC1, KLC2, KLF7, KLHL32, KMT2D, KRIT1, LAMA2, LAMA3, LAMB2, LAMP5, LANCL1, LCORL,
LGALS3, LIMD2, LIMK2, LINGO1, LMF1, LMNA, LRP1B, LSAMP, LSM4, LSR, LTBP2, LTBP3, LURAP1, LXN, MACF1, MACROD2, MAD1L1, MAGI2, MAN1A2, MANEAL, MAP2, MAP2K1, MAP3K9, MAPK1, MAPK1IP1L,
MAPK3, MAPK8IP1, MAPRE2, MAPRE3, MAST2, MAST4, MCTP1, MEA1, MEGF9, MGAT5, MGST1, MKLN1, MLIP, MLKL, MLLT10, MMAB, MMD, MNMIP1, MRC1, MSI2, MSRA, MTMR9, MUSTN1, MVD, NAB2,
NACC1, NBEAL1, NBEAL2, NCAM1, NCAN, NDUFA2, NDUFS2, NEBL, NEGR1, NEK6, NEK7, NFASC, NFIA, NFIB, NFIC, NKAIN3, NLK, NMT1, NOVA2, NPC1, NPTN, NRSN1, NRXN1, NSMF, NTRK1,
NUDT16, NUPR1, NXPH1, OLFM1, ONECUT2, OPCML, OPRD1, OS9, OSBPL7, P2RY12, PACS1, PACSIN1, PACSIN3, PAFAH1B2, PARD3B, PBX1, PCCB, PCDH1, PCDH10, PCDH9, PCSK6, PCYOX1, PDE4B, PDHB, PDPR,
PDZRN3, PHACTR1, PHF1, PI4K2A, PIAS2, PICALM, PIEZO1, PIK3C2A, PIK3IP1, PIK3R3, PISD, PITPNM2, PLA2R1, PLCB2, PLCD4, PLEKHA5, PPP2R2B, PPP2R5D, PPP3CA, PRCC, PRDM8, PRDX1, PRKAR2A, PRKD2, PRKG1,
PRPF3, PRSS12, PRSS35, PSMC5, PTGDS, PTGFRN, PTH1R, PTK7, PTPRK, PTPRN2, PTPRT, PWWP2A, PXK, RAB1B, RAB3C, RABGAP1, RABGAP1L, RASGRP2, RBFOX1, RBM3, RBM5, RBM6, RBMS3, RCN1, RELN,
RELT, RERE, RFTN2, RGS7BP, RHOA, RHOT2, RMDN3, RNF112, RPH3A, RPN2, RPP25, RRP12, RTEL1, S100A1, S100A13, S100A16, SAMD5, SAMD8, SCAMP2, SCARF2, SCN11A, SCYL1, SEMA3F, SEMA6D, SEMA7A,
SERPING1, SETBP1, SFI1, SGCB, SGCD, SGK1, SGK3, SHANK3, SHISA4, SLC1A4, SLC23A2, SLC24A2, SLC25A13, SLC25A20, SLC29A4, SLC35F6, SLC35G2, SLC38A1, SLC38A2, SLC44A2, SLC4A10, SLCO4A1, SLIT1, SLIT2, SLMAP,
SMARCA2, SMPX, SMYD3, SNAP91, SNAPC5, SNCA, SND1, SNPH, SNX3, SOCS4, SORCS1, SORT1, SOX5, SPATA33, SPATS2L, SPECC1, SPEG, SPG7, SPHKAP, SPTBN2, SRCAP, SRD5A3, SRSF9, ST3GAL4, ST6GALNAC3,
STAT6, STK38, STMN3, STRBP, STRIP1, STUB1, STX1B, SUN1, SYNDIG1L, SYNGAP1, TAGLN2, TANC2, TBC1D5, TCERG1, TCF4, TCF7L2, TCTA, TENM4, TFE3, THRA, TIA1, TMEM106A, TMEM11, TMEM132B, TMEM132E,
TMEM151A, TMEM165, TMEM175, TMOD2, TMX2, TNKS, TNRC18, TOLLIP, TOMM40, TOMM40L, TP53INP2, TRIB2, TRIM33, TRIM38, TSFM, TSPAN31, TSPO, TTC1, TUBA1B, TUSC2, UBA7, UBAP2L, UBE2Z, ULK3, UQCRH,
UROD, USF2, USP4, USP5, UVSSA, VBP1, VEGFA, VPS9D1, VSNL1, WNT7B, XKR6, YPEL2, ZBTB20, ZBTB46, ZCCHC4, ZFHX3, ZFHX4, ZFP28, ZFP36L1, ZGPAT, ZNF385D, ZNF423, ZNF503, ZNF568, ZRANB2

Gene list: PMC12700546-jci-135-197583-s034.xlsx-ST18-Unnamed_2_ST18
Study: PMC12700546
